# type I spiral ligament fibrocyte degeneration

Organism: Mus musculus
Source: Mouse Genome Informatics, Mammalian Phenotype annotations of single-gene genotypes

degeneration or loss of type I spiral ligament fibrocytes which occupy the region beneath the stria vascularis

Genes whose perturbation gives this phenotype (3):
- Slc26a4 (solute carrier family 26, member 4): Slc26a4<tm1Egr>/Slc26a4<tm1Egr> PMID:15320950
- Slc12a6 (solute carrier family 12, member 6): Slc12a6<tm1Tjj>/Slc12a6<tm1Tjj> PMID:14532115
- Ndp (Norrie disease (pseudoglioma) (human)): Ndp<tm1Wbrg>/Y PMID:12040033

Identifier: MP:0004487
Parent terms: is a abnormal type I spiral ligament fibrocytes
